Compound: CHEMBL566340
Species: Homo sapiens
Database: DSigDB
Evidence: ChEMBL activity

Targets (1):
- FURIN (furin, paired basic amino acid cleaving enzyme)
